# BAHD1

Organism: Homo sapiens
Source: miEAA, miRTarBase mature

microRNAs (44):
- hsa-miR-124-3p
- hsa-miR-7-1-3p
- hsa-miR-4703-5p
- hsa-miR-4766-3p
- hsa-miR-6734-3p
- hsa-miR-30d-5p
- hsa-miR-676-5p
- hsa-miR-421
- hsa-miR-30b-5p
- hsa-miR-3667-3p
- hsa-miR-6780b-3p
- hsa-let-7b-5p
- hsa-miR-3714
- hsa-miR-30e-5p
- hsa-miR-19b-3p
- hsa-miR-3908
- hsa-miR-511-3p
- hsa-miR-3065-5p
- hsa-miR-4287
- hsa-miR-130b-3p
- hsa-miR-623
- hsa-miR-7159-5p
- hsa-miR-3125
- hsa-miR-506-3p
- hsa-miR-324-3p
- hsa-miR-7-2-3p
- hsa-miR-505-3p
- hsa-miR-548c-3p
- hsa-miR-30c-5p
- hsa-miR-30a-5p
- hsa-miR-3910
- hsa-miR-3916
- hsa-miR-6749-3p
- hsa-miR-26b-5p
- hsa-miR-6792-3p
- hsa-miR-31-5p
- hsa-miR-6730-5p
- hsa-miR-6756-3p
- hsa-miR-6859-5p
- hsa-miR-4691-5p
- hsa-miR-4780
- hsa-miR-3942-5p
- hsa-miR-4685-3p
- hsa-miR-3148
